Relations of Homo sapiens CPNE8 in MSigDB transcription factor motif sets, through Pathway Commons

CPNE8 has its expression controlled by ELF2; ETS1; ETS2; ETV4; ETV7; GABPA; GABPB2; JUN; MAZ; NFE2; NFE2L2; PAX4.